Organism: Homo sapiens
Source: Enrichr library Jensen DISEASES
Set type: genes associated with a disease
Resource: http://diseases.jensenlab.org/

Genes (11):
HSA-MIR-769-5P, HSA-MIR-99B-3P, RPS6KA2, HSA-MIR-1185-1-3P, MIR548Q, MIR6086, RPS6KA3, HSA-MIR-181A-2-3P, HSA-MIR-532-3P, HSA-MIR-1233-5P, MIR3609

Set: Hemorrhoid
